Organism: Homo sapiens
Source: Harmonizome dataset Pathway Commons Protein-Protein Interactions
Set type: interacting protein
Association: protein-protein associations from low-throughput or high-throughput protein-protein interaction data
Measurement: association by data aggregation

Genes (6):
CSNK2B TK1 UBC NRF1 BRCA1 ZDHHC17

Set: DALRD3
DALR anticodon binding domain containing 3. The exact function of this gene is not known. It encodes a protein with a DALR anticodon binding domain similar to that of class Ia aminoacyl tRNA synthetases. This gene is located in a cluster of genes (with a complex sense-anti-sense genome architecture) on chromosome 3, and contains two micro RNA (miRNA) precursors (mir-425 and mir-191) in one of its introns. Preferential expression of this gene (the miRNAs and other genes in the cluster) in testis suggests a role of this gene in spermatogenesis (PMID:19906709). [provided by RefSeq, Feb 2013] (NCBI Entrez Gene Database, 55152)
Link: http://www.ncbi.nlm.nih.gov/gene/55152
